Organism: Homo sapiens
Source: miEAA, miRTarBase mature

microRNAs (136):
hsa-miR-93-5p hsa-miR-661 hsa-miR-5697 hsa-miR-4438 hsa-miR-675-5p hsa-miR-544a hsa-miR-3940-5p hsa-miR-922 hsa-miR-7160-5p hsa-miR-20a-5p hsa-miR-526b-3p hsa-miR-5186 hsa-miR-4757-5p hsa-miR-6839-3p hsa-miR-17-5p hsa-miR-7151-3p hsa-miR-6852-5p hsa-miR-4326 hsa-miR-6794-3p hsa-miR-3919 hsa-miR-6877-3p hsa-miR-3918 hsa-miR-6744-3p hsa-miR-1976 hsa-miR-4639-3p
hsa-miR-381-3p hsa-miR-432-5p hsa-miR-520e-3p hsa-miR-92a-3p hsa-miR-122-5p hsa-miR-4324 hsa-miR-665 hsa-miR-4507 hsa-miR-3666 hsa-miR-4466 hsa-miR-150-5p hsa-miR-6819-3p hsa-miR-6506-5p hsa-miR-6878-3p hsa-miR-148a-3p hsa-miR-2682-3p hsa-miR-302c-3p hsa-miR-4645-3p hsa-miR-29b-2-5p hsa-miR-670-3p hsa-miR-4671-3p hsa-miR-23a-5p hsa-miR-496 hsa-miR-19b-2-5p hsa-miR-19b-1-5p
hsa-miR-186-3p hsa-miR-2467-3p hsa-miR-520b-3p hsa-miR-1200 hsa-miR-372-3p hsa-miR-15a-5p hsa-miR-5571-5p hsa-miR-302b-3p hsa-miR-520g-3p hsa-miR-6727-3p hsa-miR-6888-3p hsa-miR-3622b-5p hsa-miR-4279 hsa-miR-5004-3p hsa-miR-302d-3p hsa-miR-3123 hsa-miR-3127-5p hsa-miR-30e-3p hsa-miR-3176 hsa-miR-301b-3p hsa-miR-520a-3p hsa-miR-3664-5p hsa-miR-520h hsa-miR-6885-3p hsa-miR-106a-5p
hsa-miR-3922-3p hsa-miR-3678-3p hsa-miR-4663 hsa-miR-192-5p hsa-miR-106a-3p hsa-miR-1304-3p hsa-miR-4473 hsa-miR-23b-5p hsa-miR-1238-3p hsa-miR-6872-3p hsa-miR-6781-3p hsa-miR-6504-3p hsa-miR-454-3p hsa-miR-875-3p hsa-miR-4295 hsa-miR-498-5p hsa-miR-5089-5p hsa-miR-6747-3p hsa-miR-1343-3p hsa-miR-562 hsa-miR-5197-5p hsa-miR-520d-3p hsa-miR-627-3p hsa-miR-302e hsa-miR-6814-5p
hsa-miR-32-5p hsa-miR-544b hsa-miR-3116 hsa-miR-106b-5p hsa-miR-7111-3p hsa-miR-8077 hsa-miR-5192 hsa-miR-20b-5p hsa-miR-92b-3p hsa-miR-130a-3p hsa-miR-6783-3p hsa-miR-19a-5p hsa-miR-30a-3p hsa-miR-30d-3p hsa-miR-302a-3p hsa-miR-6881-3p hsa-miR-4261 hsa-miR-939-3p hsa-miR-548q hsa-miR-6742-3p hsa-miR-519d-3p hsa-miR-373-3p hsa-miR-520c-3p hsa-miR-4722-3p hsa-miR-877-3p
hsa-miR-130b-3p hsa-miR-6807-5p hsa-miR-3120-5p hsa-miR-8080 hsa-miR-619-5p hsa-miR-6882-5p hsa-miR-6780a-3p hsa-miR-300 hsa-miR-4768-3p hsa-miR-301a-3p hsa-miR-6505-5p

microRNA set: DSTYK
